Transcription factor: PITX1 (paired like homeodomain 1)
Species: Homo sapiens
Database: ChEA3 tissue library, pancreas
Content: genes co-expressed with the factor in samples of this tissue

Co-expressed genes (300):
HAUS5 GPR35 SFI1 AFMID KLHL30 DCLRE1C POU2F3 ZNF414 TIPE1 FANCD2 IBA57 MAPKBP1 ZSWIM1 ZC3H4 USF1 RREB1 CSF2RA VRK3 SDC3 PCNX2 CTD-3006G17.2 RP1-296G17.3 EMP2 GLDN MON1B
KB-1980E6.2 OR7E21P RP11-631M6.3 SULT1A1 TMEM105 MARK2P8 AP1S3 KXD1 SRGAP2B GON4L GAN RNF215 TTLL5 MS4A2 C6orf132 IMPDH1P6 CNR2 SYCP3 PGBD4 MS4A10 AICDA RHD DLX6 RPS2P45 MTND4P13
WNT3 RP11-703I16.3 ZNF282 AC008686.1 GDPGP1 TMEM239 RP11-474L11.5 SYT12 MTND1P14 NIFKP4 RP11-21G15.1 AGBL2 MSX1 RP1-292B18.1 CD3G DAW1 PPM1N BRD7P1 SCUBE1 HNRNPA1P47 MTATP8P2 FARSBP1 ZNF284 AC091493.1 RP11-531F16.3
RP4-775C13.1 RP11-1217F2.22 RP11-382J24.2 RP11-66N5.2 OR7E55P RPL7AP69 SEC63P2 RP11-792A8.3 CELF5 TSPY5P PDGFA RPS5P7 RP6-159A1.2 CTAGE12P RPGRIP1 UBE2HP1 OR7E148P RP11-159K7.1 RP11-113I24.1 MTHFD2P1 PPP1R12BP1 RPS3AP46 PSMC1P3 PRAMEF17 GBP1P1
EMX2 RP5-964H19.2 RP11-480O10.2 AK6P2 LARP1BP1 GPR85 VN1R8P CDY7P RP11-534I8.1 RP5-928E24.4 CYCSP35 CTD-2299E8.1 ZNF736P11Y HMGN1P14 RP11-342F17.2 RP11-638L3.4 CTD-2062F14.2 RP11-329N22.2 RP11-307L3.2 RP13-383K5.4 RP11-266E8.2 ANKRD13D IFNL3P1 RP3-455H14.1 SLC25A48
KRTAP5-4 CTD-3233P19.8 ZNF72BP RP11-43P5.1 GNAQP1 RP11-104C4.6 RP11-350G24.2 RP11-129B9.1 DNAJB5P1 ADRB1 OR8B5P RPL22P18 RPS20P35 AC004386.4 OR7E35P AC025263.3 CDKL1 FGF8 HTATSF1P1 GCM1 RP11-188C12.2 SLC35G3 MYOG OR2H2 RP11-532L16.1
RP11-309P22.1 RP11-420K14.1 MTND2P40 AC090453.1 CNDP1 ZNF66 LMO3 RP11-473P24.2 UBE2NL NDUFB4P2 RP11-93O17.2 RP11-451G4.2 RP11-364M6.1 TPT1P12 RP11-628J14.1 VEZF1P1 ERHP1 RP11-548N1.1 RP4-673D20.6 DASS-23B5.1 CDIN1 MYO3B SDAD1P2 UBTFL9 ABC7-42418200C9.1
RP11-472B18.1 FGF18 RP11-883G10.1 MTND5P21 ZNF688 OTUD4P1 NPM1P14 CMB9-14B22.1 NT5C3AP1 ALG14 SIX5 RP11-503N18.5 FUCA1P1 ZNF92P2 HSP90AB3P H2BC26 YWHAQP7 CDC42SE1 SUZ12P1 RPL23AP19 RP11-256K7.1 TUBBP2 LYPD4 TUBB4BP7 SHLD2P2
NPM1P11 WIF1 AC073264.10 AP5B1 RP3-341D10.1 PPP1R2B RP5-994D16.11 TPT1P11 AC010733.5 LRRC37A MKRN5P RP11-362F19.2 EFR3B SERBP1P1 BRAT1 RP11-354K4.1 RPL6P21 RP1-34L19.1 SVIL2P RP11-347H15.2 UBTFL11 MTATP6P2 KLLN RP11-494M8.1 PMS2P5
CIBAR1P1 RP4-791C19.1 MIR9-1HG TBR1 RPL7P36 SHCBP1L FAM110D CTD-2538A21.1 CT55 HNRNPA1P28 STAR EEF1GP3 AC004938.5 LRFN4 AC073055.2 RHOXF2B MARVELD3 MYADML RP11-462L8.2 RBM17P4 LDLRAD2 EYA1 RPS3AP5 RP11-163G10.2 TLCD2
RP11-114M5.1 GRM3 DDX6P2 SCRG1 RPL4P1 CRB1 OPRK1 EIF2S2P5 RAD51AP1P1 RP11-516A11.1 BAG4 CD47 GTF2IRD2P1 SDHCP4 HMGB3P5 AC017078.1 ACTG1P14 GPATCH2 AC013470.6 OR1AB1P ANKS4B INTS6 RAD52 RP11-608O8.2 IMPDH1P10
ZNF723 CCNL2P1 TEX56P C16orf54 RPL21P135 NBPF25P KIAA1210 AKAP17BP PGK1P2 LPIN3 RPL23AP48 TSSK4 ZNF733P AC108039.1 TFAP4 PPIAL4G HNRNPA1P23 TRIM41 PSG2 CCNDBP1 MAP3K11 RNASEH2B SPMIP2 RPL7AP31 XYLT2
